Sporadic Seizures MP:0000951
Mus musculus, Enrichr library MGI Mammalian Phenotype Level 4 2024

Set type: genes associated with a phenotype
Resource: http://www.informatics.jax.org/

Genes (26):
Akt3 Bmi1 Cacna1a Camk2a Cntn2 Cplx1 Eef1a2 Eif2b4 Eif2b5 Gabbr1 Gnao1 Htr2c Iqsec2 Kcnab2 Kcnc2 Mecp2 Neurod1 Neurod2 Nid1 Npy Mbp Slc2a1 Sox10 Unc13b Usf1
Usf2
